microRNA set: NONMMUG001647
Species: Mus musculus
Database: miEAA, NPInter mature

microRNAs (5):
mmu-miR-18a-5p mmu-miR-6901-5p mmu-miR-490-3p mmu-miR-153-3p mmu-miR-448-3p
